# SOX17 (SRY-box transcription factor 17)

Organism: Homo sapiens
Source: ChEA3 tissue library, retina
Content: genes co-expressed with the factor in samples of this tissue

Co-expressed genes (300):
OAS1, IGHV1OR15-4, RP11-361C13.1, GDA, ZNF831, RP11-448K10.1, POU2AF2, SLC12A3, ABCC2, PDE1A, MAGEB6, MAGEA3, RP11-775A1.2, RP11-748H22.1, RP3-363L9.1, ART1, AKAP8P1, HOXA10-HOXA9, AL022344.2, S100P, RP11-599B13.9, BST2, ALPP, MRPS35P3, TMPRSS3,
RP3-406C18.1, MSLNL, GLP2R, PSCA, CCN5, RAP2CP1, FOXN1, ALPI, CT83, PAGE1, RP11-736N17.9, C11orf86, RP11-470B22.1, MAGEB2, PRSS21, HOXA11, MISP, HOXC11, CFD, HOXA13, SPINK6, ALPG, TLX3, CTC-295J13.3, OSBPL5,
MAGEA6, RPS24P17, PCSK9, CPS1, KCNK15, BAG1, PZP, CLDN7, LGALS9B, AC092570.1, SSU72P6, ASS1P1, SEC14L4, HOXA10, MTND3P1, RP11-313M3.1, ENPP7, TESC, AC087762.1, PTGES, S100A4, EPPK1, MYZAP, H2AC19, RP11-471M2.4,
PKP3, TPT1P12, SLC25A24P1, MAGEA9, KRT16P1, PRR23A, RP11-144G6.13, PASD1, RP11-718M20.5, EPGN, PNKDP1, RP1-85D24.1, FZD10, NXPE2, HOXC13, STS, DUSP9, HOXC10, RPL18P13, LY6K, SSU72L4, AC006130.4, FGL1, EIF1P4, AVPI1,
MYPN, RP11-762N20.1, MSLN, EVPLL, RP11-589M2.1, NPY4R2, RRM1, PTMAP4, AC007326.1, RP11-666O2.4, H3C15, H3C14, RP11-460N20.3, RP1-142F18.2, ZFHX3, RP6-149D17.1, RHOV, EN2, ANXA8, NPY4R, TNFSF9, CTD-2139B15.1, RNY4P13, AGFG2, NDRG1,
GKN2, CH17-38B12.4, H3C13, RP1-4G17.5, MCRIP2P1, CDA, IGFL1P1, CTB-159G17.4, SNX18P2, ALOX12B, PRAC2, CH507-9B2.2, AC016577.1, CALHM3, ATP5MC1P6, CD24P2, GJB3, STUM, MAGEB17, DNMT3L, SERPINB5, H4C16, STAT5A, PDE3A, ALPK2,
SAPCD2P3, RP11-810P12.1, H4C9, TMEM238, SNRPCP5, KCNK1, OR51R1P, ECEL1P1, PZP2P, RNF182, OTULINL, HPDL, SLC43A3, RP11-354B3.1, SLC7A5P2, AC009133.22, ECEL1P3, NKX2-3, IMPA2, MFSD12, ANKRD60, CBY3, HMGN1P16, CTD-2138O14.1, RPS2P25,
H3C4, RP11-263F14.3, CAPG, RP1-169K13.3, H2AJ, BRINP3, CA5B, TFRC, C19orf33, H3C10, FOXD3, PMM2P1, SIK1, RP11-350O14.18, TARS2, CD70, SACK1A, SPINK13, FNDC3CP, RNF223, TEKTIP1, SVEP1, STAT5B, PRTN3, RP13-766D20.1,
RP11-864G5.8, NPR1, H1-1, DNPH1, H2AC12, PLAAT2, H4C14, HMX3, MAGEA12, MT4, MFAP5, GCHFR, RP11-259G18.1, HOXC5, OOSP1P1, H2BC21, RP11-286B5.1, CYCSP41, PITX1, CACNA2D3, RP11-726G23.2, RP1-27C22.1, HOXA6, FBLN1, VTI1BP4,
H4C11, CTD-3222D19.2, LAMC3, OR2S2, TINCR, MACROD1, SSTR1, PABPC1L2A, PRDM15, AC005559.3, CTD-2015B23.2, MTARC1, NDUFS6, RHOG, GAL, SYT12, SLC16A6, WBP1LP12, TRIM29, ANGPTL5, EVA1C, AJM1, AVPR2, OXCT1, ZBTB45P2,
EML2, FOXL2, H2BC15, VAMP8, TMEM45B, RP11-433C9.3, RP11-712L6.8, TLL1, GABRE, CREB3L3, MESP1, CSGALNACT1, RP11-155N3.4, CXorf51A, H3C8, H3C9P, SCARA5, RPL9P16, NDUFC2, H3P26, HRCT1, SDHA, PDE4D, CDYL2, TMEM107,
PDHA1, BEGAIN, SLC27A2, H4C1, CTD-2509G16.1, SLPI, SRMS, NUP98, H2BC7, RP11-864G5.7, DDIT4, MTND5P4, CARD10, FLYWCH2, CTD-2165H16.3, SAMD9, PRR25, H2AC15, AC010184.1, RP11-348A7.1, ZYG11A, RP5-996D20.3, PDE8B, H2AC21, AL022578.1
